# Iron Deficiency Anemia

Organism: Homo sapiens
Source: Enrichr library GeDiPNet 2023
Set type: genes associated with a disease
Resource: http://gedipnet.bicnirrh.res.in/

Genes (28):
ABCD3, APC, ATRX, CASP10, CD55, CDK13, CLCNKB, DAXX, EDNRB, FAS, FASLG, FOXP3, HBB, HLA-DQA1, HLA-DQB1, KCNE1, KCNQ1, PLA2G4A, PLA2G6, RET, SLC11A2, SLC12A3, SOD1, SOX5, STK11,
TFRC, TMPRSS6, WAS
